Gene list: lateral parabrachial nucleus
Species: Mus musculus
Database: Enrichr library Allen Brain Atlas
Set type: genes expressed above or below the brain average in a brain structure
Resource: http://www.brain-map.org/

Up-regulated or higher (301):
Trhr Baz2b Glyat Cited1 Slc4a4 Cep295nl Pard3b Polg2 Gja5 Rere Dpf3 Hmcn1 Sat1 Slc26a3 Cldn17 Rab9b Lhx1 Zmym1 Pkp3 Cep290 Crygb Lpcat2 Cbln1 Gpr68 Itga9
Tpbg Prkaa1 Kctd10 CCT8L2 Tspo2 Galnt5 Pcdhga8 Prdx1 Cxxc4 Fhit Hmgxb4 Mipol1 Cyp20a1 Or51i1 Mex3c Krt26 B3galnt2 Scrg1 En2 Pcp2 Svep1 Arl10 Gjb5 Klhl1 Nsun4
Itih5 Atp2a3 Mmp24 C17ORF99 Foxp3 Sparc Gjd3 Stk17b Rundc3b Chd7 Cdx4 Wdr59 Cep76 Ca7 Slc9a3 Rpgrip1l Zfp219 Rhobtb1 Spats2l St8sia2 Krt39 Itpripl2 ZNF773 Fam107a Tbp
Zp2 Hbegf Neurod4 Arhgap36 Htra4 Max Or5ar1 Fkbp10 Oas2 Coxfa4l2 Rhbdl2 Myl9 Prdm14 Bmpr1a Gigyf2 Tmx1 Ccdc6 Chn2 Errfi1 Magee2 S100a1 Tmx3 Krt40 Rps6ka1 Spata22
Calb2 Ncam1 Tsks Hey2 Tmem91 Fmod Appl2 Ccdc63 Atp13a4 Mtus1 Orai3 Mrap2 Gpld1 Pnck Lgi4 Nsun3 Trim14 Rerg Zbtb44 Cd300a C3ORF58 LOC100129924 C1ORF21 Nop14 Wnk4
Pthlh Pcsk1 Cyb5r2 Klf11 Vwf Itgb1bp1 Gng13 Dgkk Gdf3 Pitpnm1 CLCA4 Dnajc12 Grid2 Jmjd6 Gdpd2 Irx4 Slc12a1 Slc25a18 Ednra Atxn7 Neurod1 Pth Pfkfb2 Me1 Tnni3
Tube1 P2ry13 Pcdhb3 Msto1 Gpr63 Fabp2 Prkg1 Icmt Mgat4c Als2 Fchsd1 Gfi1 Zfp551 Bcas1 Ccl25 Ggh Plpp4 Hbp1 Fbxo24 Apoh Il10ra Esr1 Mecp2 Ms4a1 Itih4
Map7d3 Cd209b B3gnt5 Pxk Csf3r Adora3 C3ar1 Tmem150b Spats1 Aldh1a2 Gabrq Rps20 Snrk Parp12 Enam Ttll5 Nkain4 Col18a1 Paqr6 Prr5l Hdac7 Upp2 Mustn1 Il1rl1 Cpm
Psd2 Hibch Upk2 Pdzk1 Ubd Adamts2 C1ORF112 Mms22l Stag2 Adnp Sall2 Smad2 Nfe2l3 Sf3b4 En1 Saxo2 Spdef Phldb1 Trpc3 Ptov1 Smarcal1 Tbc1d15 C2ORF49 C11ORF74 Vtn
Tjp2 Gsc Ppl Calcb Brms1 Ranbp6 Ptprc Klk10 Timp4 Top1mt S100a3 Kirrel1 Zmat1 Kmo Nhlrc3 Zcchc4 C5ORF22 Enpp4 Pla2g2f Prox2 Exph5 Mab21l1 Or2ag1 Gdf10 Cpxm1
Krt79 Ptpn21 Cpvl Treml1 Kcnk5 Otop3 Phtf1 Mcoln3 Fgf7 Cdh15 Tnc Aida Pof1b Pbx3 Plxdc1 Hjv Higd1a Vat1 Slc22a4 Ankrd16 Ltbp1 Myorg Fchsd2 Vsx1 Wdr54
Syt4 C6ORF136 Ripor3 LOC100507656 Pappa2 ZNF449 Gcm1 Rnf5 Cr1l Pcdhgc4 Socs4 Slc1a6 Zfp521 Pou4f2 Tcf7l1 Mocs3 Hsd11b1 Cfap184 Serpine1 Drd5 Lilrb4a Ppp2r5b Nup210l Casq2 Chst8
Igsf10

Down-regulated or lower (300):
Abcb4, Abhd14a, Acot8, Adam11, Adam17, Adra2b, Agr2, Aknad1, Aldh1b1, Aldh3b1, Alg9, Alkbh3, Alox12b, Angel2, Ankrd28, Anxa13, Ap3b1, Apcs, Arl6, Arpc1a, Artn, Asb14, Asnsd1, Atp11b, Atp6v1e1,
Rad54l, Azin1, Bach2, Baiap2l2, Bbox1, Bcl3, Bend3, Btk, C10ORF62, C10ORF71, C11ORF94, C12ORF10, C12ORF60, C14ORF39, C1ORF85, C22ORF23, Cadm2, Casp8ap2, Ccdc134, Ccdc180, Ccdc182, Ccdc78, Ccnb2, Ccnj, Cd300lg,
Cd46, Cd5l, Cd80, Cdc42ep2, Cdca7, Cenpo, Cep70, Cetn3, Cimap1c, Cish, Clcc1, Clcnkb, Clec4g, Clrn3, Cmpk1, COMMD3-BMI1, Cop1, Coq8b, Cpa5, Crabp2, Cspp1, Ctla4, Ctss, Cxcl5, Cyp17a1,
Cyth2, Dapl1, Dcp1b, Ddit4l, Dedd2, Dph3, Dpm3, Dpyd, Ebp, Eef1b2, Efcab7, Eif2s1, Eif4enif1, Emilin3, Enpp3, Entpd5, Ercc8, Exoc7, Exosc2, Fam53a, Fam81b, Fancb, Fars2, Fcf1, Fermt2,
Flrt1, Foxg1, Fscn1, Fzd2, Galc, Gas2l1, Gemin5, Gfra3, Gp6, Gpr142, Gpx2, Grhl2, Grk4, Gtf3c5, Gucy1b1, Gucy2c, Hebp2, Hlx, Hmgxb3, Hrh4, Hs2st1, Hsd17b10, Hsd17b14, Hsf2, Ifit1bl2,
Il12rb1, Il18bp, Il34, Il4, Impg1, Iqcg, Kcnh6, Kcnk7, Kif18a, Klhl34, Kprp, Krt17, Krtcap2, Lancl2, Lig4, Limk1, Lsm10, Lss, Ltf, Lypd3, Lyplal1, Lyzl4, Magt1, Mapk1ip1l, Marco,
Mcm2, Mcm8, Meig1, Mettl22, Mia2, Mier2, Mkrn1, Mlana, Morn1, Morn3, Mrps23, Mtif2, Mtmr10, Musk, Myo3b, Mypn, Nck2, Ndufa7, Nectin2, Nek5, Nek8, Neurl4, Nfatc1, Nkain2, Nudt6,
Or10q1, Or2t6, OR2T8, OR4C45, Or4m1, Or56a3, Or6f1, Or8d4, Otx2, Parp9, Pcdh9, Peli1, Pigf, Pgpep1l, Phox2a, Pik3c2a, Pik3r4, Pla1a, Pla2g4a, Plac1, Plekhm1, Plpp2, Pnliprp1, Poglut2, Pold2,
Polr3c, Ppih, Ppip5k2, Ppp1ca, Ppp1r9a, Prox1, Prph2, Prpsap1, Prrx1, Ptgs2, Ptprt, Pus10, Qprt, Rab11fip3, Rala, Ramp1, Rbm45, Rcc1l, Rd3, Rfx3, Rfxank, Riok1, Ripk3, Rnf186, Rnf2,
Ros1, Rpap3, Rpl30, Rps6ka2, RSPH3, Sds, Scn7a, Scnn1g, Sec16a, Sectm1b, Serinc4, Sfxn2, Shmt1, Sidt1, Sim1, Slc10a1, Slc16a3, Slc1a5, Slc22a23, Slc25a17, Slc25a32, Slc25a44, Slc26a2, Slc2a9, Slc4a1,
Slc75a1, SLCO6A1, Smtnl2, Snrpd2, Socs6, Spata7, Spcs2, Spef1, Spmap2, Sspn, St3gal1, Sult1c2, Surf6, Syce3, T, Tab2, Tapbpl, Tbc1d2b, Tfap2d, Thsd4, Timm22, Tiparp, Tlr9, TMEM110-MUSTN1, Tmem160,
Tmem161b, Tmem183a, Tmem209, Tmem38b, Tnfsf15, Trim27, Ttl, Ttll10, Ugt3a1, Upf3b, Utp18, Utp4, Vkorc1, Vps4a, Vps54, Wdr74, Wdr86, Wwp2, Xkr5, Zbtb2, Zdhhc4, Zfp428, ZNF395, ZNF790, Zxdc
